large intestine wall
Mus musculus, Alliance of Genome Resources curated wild-type expression

Identifier: EMAPA:35470
Parent terms: is a intestine wall; part of large intestine
Child terms with annotated genes: large intestine mucosa (91); large intestine smooth muscle (3)
Aspect: anatomical structure

Genes expressed here (2):
- Acta2 (actin alpha 2, smooth muscle, aorta): (TS27, immunohistochemistry) PMID:26923665
- Bnc2 (basonuclin zinc finger protein 2): (TS27, knock-in reporter) PMID:26923665; (TS27, immunohistochemistry) PMID:26923665

Further genes annotated to more specific terms (93):
Adamts15, Adh1, Apoa1, Appl2, Ar, Atp1b1, Bmp2, Ca12, Calca, Carmn, Cd2ap, Cdkn1c, Cdx1, Cdx2, Ceacam1, Chga, Ctnnb1, Dclk1, Dlg1, Dusp5, Elf3, Epcam, Ezr, Fgf9, Fgfbp1,
Fgfr2, Flcn, Gnat3, Gpa33, Gsn, Hint1, Hltf, Hnf4a, Hnf4g, Hoxd1, Hoxd13, Hr, Igf2r, Igsf8, Ihh, Il7, Isl1, Kif26a, Klf5, Klf6, Kras, Krt19, Krt8, Lama1, Lgals7,
Lims1, M6pr, Med1, Mrtfa, Mrtfb, Muc2, Myo1a, Ncoa1, Nfe2l2, Ntf3, Parp14, Parp9, Pde11a, Pde2a, Pdgfa, Pla2g1b, Pls1, Pparg, Psap, Psca, Pten, Ptpn18, Ptpn23, Qsox1, Reg3b,
Reg3g, Retnlb, Saa1, Scin, Slc6a14, Smad3, Spink1, Spire2, Sst, Stk11, Stk16, Syt1, Tac1, Tff3, Trp63, Trpv1, Vbp1, Wnt4
